Organism: Homo sapiens
Source: Orphanet rare diseases and associated genes

Associated genes (1):
- MFSD8 (major facilitator superfamily domain containing 8): disease-causing germline mutation(s), PMID:34733232 PMID:27238410

Disease: CLN7 disease
A rare neuronal ceroid lipofuscinosis characterized by epilepsy with myoclonic, atonic, and bilateral tonic-clonic seizures, gait disturbance, and language difficulty/delay. Progressive motor and cognitive decline, personality disorders, myoclonus and visual loss are common clinical features become evident later in the disease progress. Age of onset is typically late-infantile, however few juvenile-onset patients are reported.
Identifier: ORPHA:228366
Parent terms: is a Neuronal ceroid lipofuscinosis; is a Progressive myoclonic epilepsy
